Pparg (peroxisome proliferator-activated receptor gamma)
Rattus norvegicus, TransmiR v3, literature

Activated microRNAs (3):
- rno-mir-145: PMID 26119485
- rno-mir-329: PMID 26119485
- rno-mir-711: Heart;cardiomyocytes, ChIP; PMID 29522763
